# RNA polymerase I cis-regulatory region sequence-specific DNA binding

Organism: Saccharomyces cerevisiae S288C
Source: Gene Ontology annotations
Aspect: molecular function
Evidence codes: IBA biological aspect of ancestor; IDA direct assay; IEA electronic annotation; IPI physical interaction

Binding to a specific upstream regulatory DNA sequence (transcription factor recognition sequence or binding site) located in cis relative to the transcription start site (i.e., on the same strand of DNA) of a gene transcribed by RNA polymerase I. RNA polymerase I elements are referred to either enhancers or upstream control element (UCE, or alternately referred to as the upstream element).

Genes annotated directly (3):
- RRN10 (Rrn10p): enables, IDA PMID:18451108; IEA; IBA
- TRI1 (Tri1p): enables, IBA
- UAF30 (Uaf30p): enables, IDA PMID:18451108; IBA

Complexes and other annotated entities (1):
- RNA polymerase I upstream activating factor complex: enables, IPI PMID:11500378

Identifier: GO:0001165
Parent terms: is a RNA polymerase I transcription regulatory region sequence-specific DNA binding
